Melanoma
Homo sapiens, miEAA, miRPathDB KEGG mature

microRNAs (148):
- hsa-let-7a-5p
- hsa-let-7b-5p
- hsa-let-7g-5p
- hsa-miR-1-5p
- hsa-miR-101-3p
- hsa-miR-105-5p
- hsa-miR-106a-5p
- hsa-miR-10b-5p
- hsa-miR-1199-3p
- hsa-miR-125a-5p
- hsa-miR-125b-1-3p
- hsa-miR-125b-5p
- hsa-miR-126-3p
- hsa-miR-1268a
- hsa-miR-1268b
- hsa-miR-132-3p
- hsa-miR-133a-3p
- hsa-miR-133b
- hsa-miR-138-5p
- hsa-miR-139-5p
- hsa-miR-140-5p
- hsa-miR-141-3p
- hsa-miR-143-3p
- hsa-miR-145-5p
- hsa-miR-146b-5p
- hsa-miR-147a
- hsa-miR-150-3p
- hsa-miR-152-3p
- hsa-miR-155-3p
- hsa-miR-155-5p
- hsa-miR-15a-5p
- hsa-miR-15b-5p
- hsa-miR-16-5p
- hsa-miR-17-5p
- hsa-miR-181a-5p
- hsa-miR-182-5p
- hsa-miR-184
- hsa-miR-185-5p
- hsa-miR-193a-3p
- hsa-miR-193b-3p
- hsa-miR-195-5p
- hsa-miR-196b-5p
- hsa-miR-198
- hsa-miR-199a-3p
- hsa-miR-199a-5p
- hsa-miR-19a-3p
- hsa-miR-200a-3p
- hsa-miR-200c-5p
- hsa-miR-203a-3p
- hsa-miR-203a-5p
- hsa-miR-206
- hsa-miR-208b-3p
- hsa-miR-20a-5p
- hsa-miR-20b-5p
- hsa-miR-21-5p
- hsa-miR-214-3p
- hsa-miR-214-5p
- hsa-miR-216b-5p
- hsa-miR-22-3p
- hsa-miR-221-3p
- hsa-miR-223-3p
- hsa-miR-224-5p
- hsa-miR-23b-3p
- hsa-miR-25-3p
- hsa-miR-26a-5p
- hsa-miR-27a-3p
- hsa-miR-28-3p
- hsa-miR-28-5p
- hsa-miR-2861
- hsa-miR-29a-3p
- hsa-miR-29b-3p
- hsa-miR-29c-3p
- hsa-miR-302a-5p
- hsa-miR-3144-3p
- hsa-miR-3148
- hsa-miR-3153
- hsa-miR-326
- hsa-miR-330-5p
- hsa-miR-340-5p
- hsa-miR-34a-3p
- hsa-miR-34a-5p
- hsa-miR-34b-3p
- hsa-miR-34b-5p
- hsa-miR-34c-5p
- hsa-miR-365a-3p
- hsa-miR-3671
- hsa-miR-376a-3p
- hsa-miR-378a-3p
- hsa-miR-422a
- hsa-miR-424-5p
- hsa-miR-425-5p
- hsa-miR-4272
- hsa-miR-4291
- hsa-miR-4310
- hsa-miR-433-3p
- hsa-miR-448
- hsa-miR-449a
- hsa-miR-450a-2-3p
- hsa-miR-451a
- hsa-miR-4524a-5p
- hsa-miR-4524b-5p
- hsa-miR-4643
- hsa-miR-4682
- hsa-miR-4689
- hsa-miR-4789-3p
- hsa-miR-486-5p
- hsa-miR-490-5p
- hsa-miR-491-3p
- hsa-miR-492
- hsa-miR-494-3p
- hsa-miR-497-5p
- hsa-miR-5003-5p
- hsa-miR-503-5p
- hsa-miR-518c-3p
- hsa-miR-518c-5p
- hsa-miR-5197-5p
- hsa-miR-519d-3p
- hsa-miR-543
- hsa-miR-550a-3p
- hsa-miR-5572
- hsa-miR-585-3p
- hsa-miR-590-5p
- hsa-miR-603
- hsa-miR-607
- hsa-miR-6074
- hsa-miR-622
- hsa-miR-624-5p
- hsa-miR-638
- hsa-miR-646
- hsa-miR-663a
- hsa-miR-668-3p
- hsa-miR-6733-5p
- hsa-miR-6739-5p
- hsa-miR-6764-3p
- hsa-miR-6802-5p
- hsa-miR-6808-3p
- hsa-miR-6824-3p
- hsa-miR-6867-5p
- hsa-miR-7-5p
- hsa-miR-708-3p
- hsa-miR-708-5p
- hsa-miR-7109-3p
- hsa-miR-7157-5p
- hsa-miR-875-5p
- hsa-miR-892b
- hsa-miR-9-3p
- hsa-miR-95-3p
- hsa-miR-96-5p
